Transcription factor: ZNF462 (zinc finger protein 462)
Species: Homo sapiens
Database: ChEA3 tissue library, lymphatic
Content: genes co-expressed with the factor in samples of this tissue

Co-expressed genes (300):
MISFA, SUGT1, DNM1P51, VDAC1P8, ANKEF1, ACVR2A, GOLM2, SMIM10L2B, RP11-145E5.5, IGSF5, CHRNB2, CSPG4, BX004987.1, MNAT1, ARHGEF38, AC093642.5, IQCH, TSSK2, TSTD3P, RAB27B, AC008132.13, RP1-37E16.12, ST7, ZFP92, STX17,
ABHD11, RP1, ATF7, LINC00674, RP11-504P24.3, BRD3OS, XKR7, AL365273.1, CH17-270A2.2, RP11-104G3.2, SYNJ2BP-COX16, CACNB2, UBE2Q2P1, AP005242.1, TPTEP1, AC213203.1, KIF27, ST3GAL1P1, RXYLT1, ULK4P2, ULK4, RP11-697N18.3, AC027612.6, RP11-69H7.2, INSL6,
RP4-614O4.11, FSIP1, YTHDF3, SIGLEC22P, ROCK1, ROCK1P1, RP11-23J9.7, RP11-77K12.5, SSPOP, CC2D2B, SCAMP1, FTCDNL1, AC025263.3, ABO, KCNJ13, GNPNAT1, DUSP19, SLC44A3-AS1, SEPTIN14P19, RP11-403I13.4, RP11-458D21.5, ULK4P1, SEC22B, MANEAL, IFT70A,
ADAM20P1, HMGN2P27, RP11-403I13.9, PTCHD3P1, RP11-55J15.2, DIRC3, LRRC37A6P, CBY1, RP11-756A22.7, CCDC196, CASP8AP2, SCG3, AC016582.2, MED27, AC000095.12, RAB40AL, PRSS51, HEXA, RNY4P13, H3P4, PFN1P3, AC011043.1, TIMM23B, BP-2171C21.2, TAS2R12P,
BMS1P7, PDXDC1, RP11-368J21.3, RP11-74M13.5, RP11-27I1.4, ADRB3, GRAMD2B, RP11-262H14.11, SMPDL3B, ESRRAP2, IGFL4, XXBAC-BPG32J3.20, RP11-23J9.6, IFT70B, RP11-33B1.1, PKD1L3, PPP1R2P1, OR2C3, PDZK1P1, RP11-50E11.2, ZDHHC4, MRPL35P3, PDPK2P, OR5BK1P, RP11-407P15.1,
STRIP1, NKX6-2, GCSHP3, XX-FW81066F1.2, ILK, TAOK1, AC018804.6, RP11-353N4.5, RP13-210D15.9, CR848007.2, GPR79P, SMURF2P1, RP11-343C2.9, BMS1P4, OR2A1, NAA60, RP11-307N16.6, RBBP4P2, BMS1P21, ZNF883, BEND3P1, C16orf82, RP11-231C14.6, LRRC37BP1, CSPG4P5,
SDHAP1, RP11-1223D19.1, TP53TG3D, CST13P, GHRL, RPL23AP34, RP11-755J8.1, MAPKBP1, RP11-453E17.3, TUBA3C, AC004381.8, RP13-33H18.1, NUPR2, ZBTB45P1, GOLGA8M, RPSAP65, RP11-553K23.2, RP11-382B18.5, RP11-266K4.1, GRIP2, CH17-472G23.2, SNX18P3, RP11-111F5.5, NKAPP1, RPS21P4,
CXorf51B, CDC42EP3, CT83, PRM2, TPTE2P2, PDPK1, PFN1P6, LINC00680, GLUD1P3, GLUD1P2, CYP4F25P, FAM86C1P, C3orf38, RP11-505K9.4, RPL23AP87, WRN, ADAM7, DEFB109A, HCAR2, HAPSTR1, GNRHR, TAS2R1, VMA12, RP4-758J24.4, RPL23AP1,
GS1-124K5.8, RP11-369J21.13, UBXN8, RP11-236F9.2, RP11-402G3.3, MGAT2, ZNF605, ERVMER34-1, CCDC150P1, MBLAC1, ZNF415, CCDC180, ANKRD20A5P, DEFB109D, RP11-474N8.9, RP11-481L19.3, FAM91A3P, KIAA1614, RP11-249L12.1, TMEM191B, RP11-211N8.3, AC023908.1, PRR4, LRRC7, TCTN2,
TRGV1, INHCAP, PSPC1P1, RP5-937E21.8, RP11-686G8.1, MLEC, SBF2, RP11-84A14.6, CTD-2666L21.1, KPNA6, CATSPERZ, SLC30A5, REP15, DCP1A, NBPF1, TUBA3E, ZNRF2P2, RP11-215A19.2, LRRC74BNL, BP-2189O9.2, AC008694.3, ALX3, EMG1, TPTE, SERGEF,
ERMAP, RP11-244E17.1, RP11-690I21.3, H2BC1, ALG1L2, OVCA2, NBDY, RP3-461F17.3, ZNF518A, RPL23AP53, PPP1R2B, RP11-213G2.1, BEND3P3, ANKRD18CP, OR4N2, RP13-228J13.10, TMEM247, CSNK1G1, RP1-172H20.4, CCPG1, ABHD16A, CSPG4P11, PFN1P4, RP11-250H24.2, ANO5,
CADM3, HSFY2, NOS2P3, PPP1R2, RSU1P2, THTPA, UOX, SRGAP2, CD99P1, CENPBD2P, RP11-322N21.2, PAIP2, SMIM2, RP11-343C2.7, RP11-574E24.3, RP1-152L7.5, FAM91A1, RP11-113D6.10, AC007272.3, SNUPN, CSAG3, SUGT1P1, AF011889.5, TMEM128, LRRC8B
